# 3-hydroxyacyl-CoA dehydratase activity

Organism: Xenopus laevis
Source: Gene Ontology annotations
Aspect: molecular function
Evidence codes: IEA electronic annotation

Catalysis of the reaction: a 3-hydroxy-fatty acyl-CoA = a (2E)-enoyl-CoA + H2O.

Genes annotated directly (1):
- hsd17b4.L (hydroxysteroid (17-beta) dehydrogenase 4 L homeolog): enables, IEA

Further genes annotated to more specific terms (6):
- hacd1.S (3-hydroxyacyl-CoA dehydratase 1 S homeolog)
- hacd2.S (3-hydroxyacyl-CoA dehydratase 2 S homeolog)
- hacd1.L (3-hydroxyacyl-CoA dehydratase 1 L homeolog)
- hacd4.L (3-hydroxyacyl-CoA dehydratase 4 L homeolog)
- hacd3.S (3-hydroxyacyl-CoA dehydratase 3 S homeolog)
- hacd3.L (3-hydroxyacyl-CoA dehydratase 3 L homeolog)

Identifier: GO:0018812
Parent terms: is a enoyl-CoA hydratase activity
Child terms with annotated genes: (2E)-enoyl-CoA hydratase activity (6)
